increased circulating proline level
Mus musculus, Mouse Genome Informatics, Mammalian Phenotype annotations of single-gene genotypes

increase in the amount per unit of blood of proline, an alpha-amino acid that is pyrrolidine bearing a carboxy substituent at position 2; proline is a chiral, cyclic, nonessential alpha-amino acid found in peptide linkage in proteins

Identifier: MP:0030667
Synonyms: hyperprolinaemia; hyperprolinemia; prolinaemia; prolinemia
Parent terms: is a increased circulating amino acid level; is a increased proline level; is a abnormal circulating proline level

Genes whose perturbation gives this phenotype (1):
- Prodh (proline dehydrogenase): Prodh<m1Kara>/Prodh<m1Kara> PMID:10192398
